gga-miR-6610-3p
Gallus gallus, miRDB v6.0

Method: targets predicted by MirTarget, scored from 50 to 100; a score above 80 is most likely real

Predicted targets, score 80 to 90 (25):
- LOC418421 (suppressor of tumorigenicity 14 protein homolog)
- FBXL16 (F-box and leucine rich repeat protein 16)
- LOC419677 (protein FAM49A-like)
- IGFALS (insulin like growth factor binding protein acid labile subunit)
- NFASC (neurofascin)
- SELENON (selenoprotein N)
- PAN3 (poly(A) specific ribonuclease subunit PAN3)
- PHF12 (PHD finger protein 12)
- DPF2 (double PHD fingers 2)
- OGN (osteoglycin)
- SLC6A4 (solute carrier family 6 member 4)
- H1-010 (H1.010 linker histone, cluster member)
- TMEM63A (transmembrane protein 63A)
- GHRH (growth hormone releasing hormone)
- LOC770492 (ras-related and estrogen-regulated growth inhibitor-like)
- REEP2 (receptor accessory protein 2)
- GRIN1 (glutamate ionotropic receptor NMDA type subunit 1)
- CYB5B (cytochrome b5 type B)
- TMEM161A (transmembrane protein 161A)
- RGS5 (regulator of G-protein signaling 5)
- DHH (desert hedgehog)
- G3BP2 (G3BP stress granule assembly factor 2)
- LOC427973 (claudin-8)
- ASXL2 (additional sex combs like 2, transcriptional regulator)
- FAM65C (family with sequence similarity 65 member C)

Predicted targets, score 90 to 100 (8):
- EDEM1 (ER degradation enhancing alpha-mannosidase like protein 1)
- H4C35 (H4 clustered histone 35)
- PLEKHD1 (pleckstrin homology and coiled-coil domain containing D1)
- H2AC33 (H2A clustered histone 33)
- H2BC34 (H2B clustered histone 34)
- H4C33 (H4 clustered histone 33)
- TYR (tyrosinase)
- H4C34 (H4 clustered histone 34)

Transcript models since retired from RefSeq, score 80 or more (49):
XM_015298907, XM_015278755, XM_015278741, XM_015278750, XM_015298912, XM_001232984, XM_015298908, XM_015287588, XM_004938296, XM_015296514, XM_015296496, XM_015297700, XM_015297705, XM_015296494, XM_004947884, XM_015298911, XM_015285099, XM_015278762, XM_015296512, XM_015278744, XM_015296504, XM_015291213, XM_015298910, XM_015296492, XM_421181,
XM_417306, XM_015296491, XM_001233226, XM_015296498, XM_015273159, XM_003642880, XM_015291206, XM_015298905, XM_015298904, XM_015297731, XM_015296508, XM_015296495, XM_015294664, XM_001233622, XM_015279013, XM_015296502, XM_015273158, XM_015296505, XM_015283914, XM_015297738, XM_015296493, XM_015298909, XM_015291525, XM_015296507
